Set: SPEG
Species: Homo sapiens
Database: Harmonizome dataset Pathway Commons Protein-Protein Interactions
Description: SPEG complex locus. This gene encodes a protein with similarity to members of the myosin light chain kinase family. This protein family is required for myocyte cytoskeletal development. Studies in mouse have determined that a lack of this protein affected myocardial development. Multiple alternatively spliced transcript variants have been reported for this gene, but the full-length nature of only two variants that encode different protein isoforms has been defined. [provided by RefSeq, Mar 2010] (NCBI Entrez Gene Database, 10290)
Link: http://www.ncbi.nlm.nih.gov/gene/10290
Set type: interacting protein
Association: protein-protein associations from low-throughput or high-throughput protein-protein interaction data
Measurement: association by data aggregation

Genes (235):
PLK4, SYK, NCK2, CSNK2A1, SIK3, RCOR3, BCR, PKN1, TANK, RAB11FIP5, RIPK2, GAPVD1, MAP4K2, TYK2, SEC31B, BMP2K, IL4R, TUBA1B, BRD4, CSK, TUBA4A, EIF2AK1, FGFR1, DOCK7, ATP5F1B,
ALPK3, ADK, CSNK1A1, EPHB2, PRKDC, SDK1, CAVIN1, STK16, ACVR2B, ACTB, PRKAA1, BRD3, WEE1, AZI2, APP, GAK, NAV2, LMNA, AAK1, GRAMD1A, MTOR, HCK, IQCE, SRRM2, G3BP1,
TNIK, ADCK1, ARAF, MAPK8, DCK, SPATA31E1, PRKCB, ATP5F1A, ERBIN, CAMK2D, MAP3K2, PTPN14, EPHB1, ANAPC7, DOK1, LIMK1, TBKBP1, LYN, EPHA7, FER, IKZF2, KIF25, MYC, SIK2, MLLT1,
NEK11, PDHA1, MARK3, MAPK14, TAOK3, ALDOA, ULK3, BMPR1A, HSPA8, MAP3K3, CDK12, MICALL2, ROBO2, MAP3K4, HRNR, PAK4, ACTN4, MAP2K2, JAK2, NTRK1, AURKB, GSK3B, MLH3, LMO7, TUT4,
CAMKK2, GFPT1, ACVR1, PRKAB2, CCNH, MAPK6, PABIR2, TNK1, AFF4, SEC16A, DYRK1A, RPS6KA2, CAD, EIF2AK4, ABL2, ASPM, ATAD3B, HIPK1, CLK1, MAP3K11, CAMK2B, NRXN3, KNDC1, PKMYT1, GSK3A,
ADAM28, MAPK1, C2CD5, HNRNPU, COQ8A, MARK2, SCO2, INPPL1, BTK, PTK2, CNMD, INSR, SSB, FRYL, CEP170, IKBKE, AP2A1, CDK1, RPS6KA1, FYN, PTPN18, ACOX3, PRKCA, CAMK2G, AP2M1,
ACVR1B, YES1, PIP4K2C, PDPK1, TAOK1, YWHAQ, IGF1R, RIMS2, CSPP1, CDC42BPA, PRKCD, TMX1, MARK4, BRAF, ATF2, MARK1, AP2B1, CDK5, CSNK1D, SHC1, NQO2, NEK9, PDZD2, LSM14A, RIN3,
TESK2, TEC, CSNK2B, MAPK3, AMOTL2, CDK9, EPHB4, XYLT1, PDE4A, MIPEP, RPS6KA3, TMEM94, NLK, TGFBR1, PKN3, ARSB, CSNK2A2, IK, SACK1A, UBA52, MELK, DOK2, SLK, KIT, NLRX1,
AURKA, TNK2, ABL1, ATP5F1C, MFGE8, ANP32A, ANAPC5, MAPK10, LIMK2, CAVIN3, DDR1, PTK2B, MAP4K5, XDH, TNFRSF14, MNAT1, ANXA2, EIF3J, TBK1, CDK7, DCTPP1, CDK13, HSP90AB1, CSNK1G3, SRC,
TTN, PRKCQ, JAK1, LRPPRC, PRKAB1, CSNK1E, CDK2, PRKD2, MAPK9, MAX
